Gene set: SLITRK6
Species: Homo sapiens
Database: Harmonizome dataset Pathway Commons Protein-Protein Interactions
Description: SLIT and NTRK-like family, member 6. This gene encodes a member of the SLITRK protein family. Members of this family are integral membrane proteins that are characterized by two N-terminal leucine-rich repeat (LRR) domains and a C-terminal region that shares homology with trk neurotrophin receptors. This protein functions as a regulator of neurite outgrowth required for normal hearing and vision. Mutations in this gene are a cause of myopia and deafness. [provided by RefSeq, Dec 2014] (NCBI Entrez Gene Database, 84189)
Link: http://www.ncbi.nlm.nih.gov/gene/84189
Set type: interacting protein
Association: protein-protein associations from low-throughput or high-throughput protein-protein interaction data
Measurement: association by data aggregation

Genes (1):
CDC37
